gestational trophoblastic neoplasm
Saccharomyces cerevisiae S288C, Alliance of Genome Resources disease annotations

A group of diseases arising from pregnancy that are commonly associated with hyperplasia of trophoblasts (TROPHOBLAST) and markedly elevated human CHORIONIC GONADOTROPIN. They include HYDATIDIFORM MOLE, invasive mole (HYDATIDIFORM MOLE, INVASIVE), placental-site trophoblastic tumor (TROPHOBLASTIC TUMOR, PLACENTAL SITE), and CHORIOCARCINOMA. These neoplasms have varying propensities for invasion and spread.

Identifier: DOID:3590
Synonyms: gestational trophoblastic disease; gestational trophoblastic diseases; gestational trophoblastic neoplasia; gestational trophoblastic neoplasms
Parent terms: is a endometrial cancer; is a trophoblastic neoplasm
Evidence codes: IEA electronic annotation

Associated genes (3):
- MLH1 (mismatch repair ATPase MLH1): implicated via orthology, IEA based on MLH1 (Hsa)
- MSH2 (mismatch repair ATPase MSH2): marker via orthology, IEA based on MSH2 (Hsa)
- SNU114 (U5 snRNP GTPase SNU114): marker via orthology, IEA based on EFTUD2 (Hsa)
